# extrahepatic cholestasis

Organism: Xenopus tropicalis
Source: Alliance of Genome Resources disease annotations
Evidence codes: IEA electronic annotation

A cholestasis resulting from causes located in bile ducts outside the liver.

Associated genes (25):
- abca1 (ATP binding cassette subfamily A member 1): marker via orthology, IEA based on Abca1 (Rno)
- abcc4 (ATP binding cassette subfamily C member 4): marker via orthology, IEA based on Abcc4 (Rno)
- crh (corticotropin releasing hormone): marker via orthology, IEA based on Crh (Rno)
- crh.2 (corticotropin releasing hormone gene 2): marker via orthology, IEA based on Crh (Rno)
- cyp27a1 (cytochrome P450 family 27 subfamily A member 1 gene 1): marker via orthology, IEA based on Cyp27a1 (Rno)
- cyp27a1.2 (cytochrome P450 family 27 subfamily A member 1 gene 2): marker via orthology, IEA based on Cyp27a1 (Rno)
- cyp27a1.3 (cytochrome P450 family 27 subfamily A member 1 gene 3): marker via orthology, IEA based on Cyp27a1 (Rno)
- cyp7a1 (cytochrome P450 family 7 subfamily A member 1): marker via orthology, IEA based on Cyp7a1 (Rno)
- cyp8b1 (cytochrome P450 family 8 subfamily B member 1, gene 1): marker via orthology, IEA based on Cyp8b1 (Rno)
- cyp8b1.2 (cytochrome P450 family 8 subfamily B member 1, gene 2): marker via orthology, IEA based on Cyp8b1 (Rno)
- gjb1 (gap junction protein beta 1): marker via orthology, IEA based on Gjb1 (Rno)
- gjb2 (gap junction protein beta 2): marker via orthology, IEA based on Gjb2 (Rno)
- hamp (hepcidin 1): marker via orthology, IEA based on Hamp (Rno)
- hnf1a (HNF1 homeobox A): marker via orthology, IEA based on Hnf1a (Rno)
- lgals1 (lectin, galactoside-binding, soluble, 1, gene 1): marker via orthology, IEA based on Lgals1 (Rno)
- lgals1.2 (lectin, galactoside-binding, soluble, 1, gene 2): marker via orthology, IEA based on Lgals1 (Rno)
- lgals1.3 (lectin, galactoside-binding, soluble, 1, gene 3): marker via orthology, IEA based on Lgals1 (Rno)
- lgals1.4 (lectin, galactoside-binding, soluble, 1, gene 4): marker via orthology, IEA based on Lgals1 (Rno)
- nfe2l2 (NFE2 like bZIP transcription factor 2): marker via orthology, IEA based on Nfe2l2 (Rno)
- nr1h4 (nuclear receptor subfamily 1 group H member 4): marker via orthology, IEA based on Nr1h4 (Rno) | implicated via orthology, IEA based on NR1H4 (Hsa), Nr1h4 (Rno)
- oprm1 (opioid receptor, mu 1): marker via orthology, IEA based on Oprm1 (Rno)
- pdgfrb (platelet-derived growth factor receptor, beta polypeptide): implicated via orthology, IEA based on Pdgfrb (Rno)
- ptn (pleiotrophin): marker via orthology, IEA based on Ptn (Rno)
- setd7 (SET domain containing (lysine methyltransferase) 7): implicated via orthology, IEA based on Setd7 (Rno)
- slc22a2 (solute carrier family 22 (organic cation transporter), member 2): marker via orthology, IEA based on Slc22a1 (Rno), Slc22a2 (Rno)

Identifier: DOID:13619
Synonyms: extrahepatic bile duct obstruction; extrahepatic biliary stasis; extrahepatic obstructive biliary disease
Parent terms: is a cholestasis
